A1-7 ventral oblique muscle cell
Drosophila melanogaster, FlyBase phenotype annotations (phenotypic class, or the anatomical structure affected)

Any muscle cell (FBbt:00005074) that is part of some A1-7 ventral oblique muscle (FBbt:00058443).

Identifier: FBbt:00000616
Synonyms: A1-7 VO cell
Parent terms: is a ventral oblique muscle cell; is a A1-7 oblique muscle cell; is a ISN innervated muscle cell of A1-7; part of A1-7 ventral oblique muscle
Child terms with annotated genes: muscle cell of A1-7 ventral oblique muscle 1 (4); muscle cell of A1-7 ventral oblique muscle 2 (3); muscle cell of A1-7 ventral oblique muscle 3 (1); muscle cell of ventral oblique muscle 4 (6); muscle cell of ventral oblique muscle 5 (8); muscle cell of ventral oblique muscle 6 (7); abdominal 1 ventral oblique muscle cell (2); abdominal 2 ventral oblique muscle cell (3); abdominal 3 ventral oblique muscle cell (3); abdominal 4 ventral oblique muscle cell (3); abdominal 5 ventral oblique muscle cell (3); abdominal 6 ventral oblique muscle cell (3); abdominal 7 ventral oblique muscle cell (3)

Genes whose perturbation gives this phenotype (2):
- Pkg21D (Protein kinase, cGMP-dependent at 21D): Pkg21D<f05504> PMID:23213443
- mir-8 (mir-8 stem loop): mir-8<Δ> (embryonic stage) PMID:25135978

Further genes annotated to more specific terms (10):
- Git (G protein-coupled receptor kinase interacting ArfGAP)
- insc (inscuteable)
- LanA (Laminin A)
- Pak (p21-activated kinase)
- Poxm (Pox meso)
- pyr (pyramus)
- rho (rhomboid)
- sd (scalloped)
- shakB (shaking B)
- ths (thisbe)
